asphyxiating thoracic dystrophy 4
Homo sapiens, Rat Genome Database disease ontology annotations

An asphyxiating thoracic dystrophy has material basis in compound heterozygous mutation in the TTC21B gene on chromosome 2q24.

Identifier: DOID:0110088
Synonyms: ATD4; short-rib thoracic dysplasia 4 with or without polydactyly; SHORT-RIB THORACIC DYSPLASIA 4 WITH POLYDACTYLY; SRTD4
Parent terms: is a asphyxiating thoracic dystrophy; is a autosomal recessive disease; is a respiratory failure
Evidence codes: IAGP association of genotype and phenotype

Genes annotated directly (1):
- TTC21B (tetratricopeptide repeat domain 21B): IAGP from ClinVar; IAGP from OMIM; IAGP from ClinVar PMID:16199547; 6 more
